Organism: Candida parapsilosis CDC317
Source: Gene Ontology annotations
Aspect: biological process
Evidence codes: IEA electronic annotation

Genes annotated directly (2):
- CLB2 (B-type cyclin): acts upstream of or within, IEA
- PDE1 (3',5'-cyclic-nucleotide phosphodiesterase PDE1): acts upstream of or within, IEA

Further genes annotated to more specific terms (5):
- BUB1 (protein kinase)
- IPL1 (aurora kinase)
- MAD2 (spindle checkpoint protein)
- MEC1 (protein kinase)
- RAD53 (serine/threonine/tyrosine protein kinase)

GO term: negative regulation of meiotic cell cycle
Any process that stops, prevents or reduces the rate or extent of progression through the meiotic cell cycle.
Identifier: GO:0051447
Synonyms: down regulation of progression through meiotic cell cycle; down-regulation of progression through meiotic cell cycle; downregulation of progression through meiotic cell cycle; negative regulation of meiotic cell cycle progression; negative regulation of progression through meiotic cell cycle
Parent terms: is a negative regulation of cell cycle; is a regulation of meiotic cell cycle; is a negative regulation of reproductive process
Regulates: negatively regulates meiotic cell cycle
Child terms with annotated genes: negative regulation of sexual sporulation resulting in formation of a cellular spore (1); negative regulation of meiotic nuclear division (3); negative regulation of meiotic cell cycle phase transition (5)
